Relations of Homo sapiens CLEC2B in curated interaction databases, through Pathway Commons

CLEC2B interacts with A2M (IntAct) [PMID 32814053]; ADAM10 (BioGRID) [PMID 33961781]; ADAM15 (BioGRID) [PMID 33961781]; ADAM17 (BioGRID) [PMID 33961781]; ADAM21 (BioGRID) [PMID 33961781]; ADAMTS2 (BioGRID) [PMID 33961781]; ADCY6 (BioGRID) [PMID 33961781]; ADGRA3 (BioGRID) [PMID 33961781]; ADPGK (BioGRID) [PMID 33961781]; ANTXR1 (BioGRID) [PMID 33961781]; APLP2 (BioGRID) [PMID 33961781]; APP (BioGRID) [PMID 21832049, 33961781]; ARFGEF2 (BioGRID) [PMID 33961781]; ARMCX3 (BioGRID) [PMID 33961781]; ASPH (BioGRID) [PMID 33961781]; ASPHD2 (BioGRID) [PMID 33961781]; B3GNT3 (BioGRID) [PMID 33961781]; BACE2 (BioGRID) [PMID 33961781]; BTAF1 (BioGRID) [PMID 33961781]; CADM4 (BioGRID) [PMID 33961781]; CANX (BioGRID) [PMID 33961781]; CHID1 (BioGRID) [PMID 33961781]; CHST14 (BioGRID) [PMID 33961781]; CLGN (BioGRID) [PMID 33961781]; CLSTN3 (BioGRID) [PMID 33961781].
CLEC2B interacts with CNTNAP3 (BioGRID) [PMID 33961781]; CRLF1 (BioGRID) [PMID 33961781]; CTNNA2 (BioGRID) [PMID 33961781]; DCBLD2 (BioGRID) [PMID 33961781]; DEGS1 (BioGRID) [PMID 33961781]; DGAT1 (BioGRID) [PMID 33961781]; DGCR2 (BioGRID) [PMID 33961781]; DIPK1A (BioGRID) [PMID 33961781]; DNAJC16 (BioGRID) [PMID 33961781]; DNM2 (IntAct) [PMID 32814053]; DSC2 (BioGRID) [PMID 33961781]; ECE1 (BioGRID) [PMID 33961781]; EDEM2 (BioGRID) [PMID 33961781]; EDEM3 (BioGRID) [PMID 33961781]; EIF2B1 (BioGRID) [PMID 33961781]; EIF2B2 (BioGRID) [PMID 33961781]; EIF2B3 (BioGRID) [PMID 33961781]; EIF2B4 (BioGRID) [PMID 33961781]; EIF2B5 (BioGRID) [PMID 33961781]; EIF5A2 (BioGRID) [PMID 33961781]; ERLEC1 (BioGRID) [PMID 33961781]; EXT2 (BioGRID) [PMID 33961781]; EXTL2 (BioGRID) [PMID 33961781]; EXTL3 (BioGRID) [PMID 33961781]; FAM114A2 (BioGRID) [PMID 33961781].
CLEC2B interacts with FAM20B (BioGRID) [PMID 33961781]; FAM8A1 (BioGRID) [PMID 33961781]; FAR2 (BioGRID) [PMID 33961781]; FASTKD1 (BioGRID) [PMID 33961781]; FBXO6 (BioGRID) [PMID 32409323]; FUT11 (BioGRID) [PMID 33961781]; GABRQ (BioGRID) [PMID 33961781]; GALNT1 (BioGRID) [PMID 33961781]; GBF1 (BioGRID) [PMID 33961781]; HLA-C (BioGRID) [PMID 33961781]; HLA-E (BioGRID) [PMID 33961781]; HLA-F (BioGRID) [PMID 33961781]; HTT (IntAct) [PMID 32814053]; HYAL2 (BioGRID) [PMID 33961781]; INTS2 (BioGRID) [PMID 33961781]; ITGB4 (BioGRID) [PMID 33961781]; ITGB5 (BioGRID) [PMID 33961781]; ITM2C (BioGRID) [PMID 33961781]; JAG2 (BioGRID) [PMID 33961781]; KIAA2013 (BioGRID) [PMID 33961781]; LAMB3 (BioGRID) [PMID 33961781]; LARGE2 (BioGRID) [PMID 33961781]; LMF1 (BioGRID) [PMID 33961781]; LRFN3 (BioGRID) [PMID 33961781]; LRP5 (BioGRID) [PMID 33961781].
CLEC2B interacts with LRP6 (BioGRID) [PMID 33961781]; MAGT1 (BioGRID) [PMID 33961781]; MAN2A2 (BioGRID) [PMID 33961781]; MCOLN1 (BioGRID) [PMID 33961781]; MCOLN2 (BioGRID) [PMID 33961781]; METTL9 (BioGRID) [PMID 33961781]; MFGE8 (BioGRID) [PMID 33961781]; MIGA1 (BioGRID) [PMID 33961781]; MR1 (BioGRID) [PMID 33961781]; MST1R (BioGRID) [PMID 33961781]; MTCH1 (BioGRID) [PMID 33961781]; MTCH2 (BioGRID) [PMID 33961781]; MTFR1L (BioGRID) [PMID 33961781]; NCSTN (BioGRID) [PMID 33961781]; NOTCH1 (BioGRID) [PMID 33961781]; NOTCH2 (BioGRID) [PMID 33961781]; OS9 (BioGRID) [PMID 33961781]; PANK4 (BioGRID) [PMID 33961781]; PBXIP1 (BioGRID) [PMID 33961781]; PIGK (BioGRID) [PMID 33961781]; PIGT (BioGRID) [PMID 33961781]; PLXNA3 (BioGRID) [PMID 33961781]; PLXNB2 (BioGRID) [PMID 33961781]; POMGNT1 (BioGRID) [PMID 33961781]; POMGNT2 (BioGRID) [PMID 33961781].
CLEC2B interacts with PON2 (BioGRID) [PMID 33961781]; PPP6R1 (BioGRID) [PMID 33961781]; PRF1 (BioGRID) [PMID 33961781]; PRSS8 (BioGRID) [PMID 33961781]; PSMC2 (BioGRID) [PMID 33961781]; RCN2 (BioGRID) [PMID 33961781]; SCARA3 (BioGRID) [PMID 33961781]; SEL1L (BioGRID) [PMID 33961781]; SEL1L3 (BioGRID) [PMID 33961781]; SEMA6B (BioGRID) [PMID 33961781]; SGCB (BioGRID) [PMID 33961781]; SLC25A19 (BioGRID) [PMID 33961781]; SLC30A7 (BioGRID) [PMID 33961781]; SLC39A6 (BioGRID) [PMID 33961781]; SLC4A7 (BioGRID) [PMID 33961781]; SORL1 (BioGRID) [PMID 33961781]; SORT1 (BioGRID) [PMID 33961781]; SPINT1 (BioGRID) [PMID 33961781]; ST14 (BioGRID) [PMID 33961781]; STIM1 (BioGRID) [PMID 33961781]; STX5 (BioGRID) [PMID 33961781]; SUN1 (BioGRID) [PMID 33961781]; SUN2 (BioGRID) [PMID 33961781]; SUSD2 (BioGRID) [PMID 33961781]; SYVN1 (BioGRID) [PMID 33961781].
CLEC2B interacts with TBC1D9B (BioGRID) [PMID 33961781]; TGFBR1 (BioGRID) [PMID 33961781]; TGFBR3 (BioGRID) [PMID 33961781]; TM9SF2 (BioGRID) [PMID 33961781]; TMEM199 (BioGRID) [PMID 33961781]; TMEM30A (BioGRID) [PMID 33961781]; TMEM67 (BioGRID) [PMID 33961781]; TMEM9 (BioGRID) [PMID 33961781]; TMX1 (BioGRID) [PMID 33961781]; TMX3 (BioGRID) [PMID 33961781]; TNFRSF6B (BioGRID) [PMID 33961781]; TOR1A (IntAct) [PMID 32814053]; TRIP13 (BioGRID) [PMID 33961781]; TSPAN3 (BioGRID) [PMID 33961781]; TUBA1A (BioGRID) [PMID 33961781]; TUBB8 (BioGRID) [PMID 33961781]; TXNDC11 (BioGRID) [PMID 33961781]; UBE2J1 (BioGRID) [PMID 33961781]; UBE3C (BioGRID) [PMID 33961781]; USP22 (BioGRID) [PMID 33961781]; USP30 (BioGRID) [PMID 33961781]; VPS52 (BioGRID) [PMID 33961781]; ZNG1A (BioGRID) [PMID 33961781]; ZNG1C (BioGRID) [PMID 33961781].